Organism: Homo sapiens
Source: Enrichr library ENCODE Histone Modifications 2015
Set type: genes marked by a histone modification in a cell type, from ChIP-seq
Resource: http://genome.ucsc.edu/ENCODE/downloads.html

Genes (2028):
TMEFF1, SOWAHD, STARD9, KCNMB4, JAG2, NTN4, ZNF428, GPAT4, CRYGN, FZD5, CYB5D1, PPP3R1, INPP5E, DNAJC13, HPCA, CEP68, DOCK8, NPL, RCAN3, ASTN2, RNASE4, ELP6, COL19A1, ENO2, NUS1,
CNIH3, MRRF, PLEKHD1, LMF1, SGF29, PSMD1, ANKRD44, STXBP5, ZNF286A, DR1, FMNL1, LAD1, HOXB9, SRRM2, SCN4B, LINC00466, CFAP20DC, ARID1A, DENND2B, TFCP2, PRRX2, ALKBH5, PATJ, REV1, SPATA20,
HDAC7, NCKAP5, RAI1, SNORD77, RTL8A, CFAP300, CCDC102A, PACS2, FOXP1, C20orf96, TIGD2, ULK1, MROH8, CNTNAP2, SNAP23, ZCWPW1, KAT2B, SNORD54, PIR, RO60, ADGRV1, KNSTRN, SHFL, CDK11B, LOC100505678,
SMYD2, CENPS, CC2D2B, HECW2, CHST11, ZNF784, BRWD3, HIC1, DSE, RASSF5, NUDT5, KLHDC1, LRRC42, PPDPF, HAPSTR1, KIF12, RNF38, ALDH5A1, SPEN-AS1, PIGB, MDGA1, LRIG3, MRPL45, SHANK3, MAP4,
ZNF417, TANGO6, TNFAIP3, CTDSP2, NR2C2, FAXC, RBM24, PELP1, OPRL1, LOC100133445, DCHS1, MBD3, SNORD43, POLR3C, ZNF740, RGS10, UPF2, LOC338799, MIR330, APOC1, ZBTB37, ZNF500, RNF19B, CIDECP1, ACOX1,
SCYL2, TTC31, MIR4505, TMTC2, MTSS2, MAP3K20, BOD1L1, RPL32P3, PFDN4, KLC4, LOC100507401, PDCD10, MEX3A, PEX11B, MIR373, CUL3, DNAH11, TXNL4B, HTT, ZBTB16, HTR7, USP34, CMTM3, MIRLET7I, COL23A1,
ORAI1, LOC100507589, LAGE3, CEP97, PTPN21, GBE1, LONP2, ENOSF1, KLF12, LHFPL1, ADCY9, STX3, ST7L, LY6S-AS1, EMX1, NPRL2, LOC100288846, HAP1, ABCB10, METTL2A, CDH15, CCDC77, TIMM8A, PIK3CD, MRPL28,
HNF1A, NPY1R, AUTS2, DUSP19, PSMD13, ALG9, EDNRB, ZNF444, EPB41L3, IDH3A, GTF2I, CLEC2B, THEM4, LRTOMT, NHLRC1, IFT70A, ATP12A, P3H3, SGK3, TMEM196, VDAC2, ZNF318, THAP6, IPO13, RBM20,
MICOS13, CT62, APP, LTBP1, MTARC1, ENOX1, RASSF10, PGAM1, EEF1A2, ZNF783, SUGT1P1, SNORD74, ARHGAP17, AHCY, PKN3, PRORP, ADM2, TMEM109, SMIM13, LAMB2, SPCS1, FCSK, CCDC28A, FBXO45, HIGD2A,
BMP8B, PER3, CDK11A, TBCK, BIRC3, MEIS1, ZNF322, BACC1, WBP4, MED11, SMIM19, SOX12, PRODH, NUP62, YJU2, RMND5A, ARFGAP2, NUP153, GRHPR, SUZ12P1, C2orf72, POLR1G, DUSP9, RNPS1, LOC284385,
SOX7, LATS1, ST3GAL1, SHH, CRYZ, ZIC2, RPS19, CACNA1G, ITGB5, ARFGEF1, SCYL3, MIA3, LOC400752, TBC1D4, SF3B4, AGO2, JOSD1, STEAP2, KIF1B, SHROOM1, FAM161B, ZNF815P, SLC7A4, SEPTIN7P9, FAM111A,
PYROXD1, GTF2A1, GULP1, ZNF335, ANKS1B, FAABTP, MIR4664, ZNF510, PALS2, GPAT3, FST, FAM168B, TM2D1, PBRM1, SNORD27, EIF3L, HNRNPUL2, ALDH1A3, CDH23, IGFBP2, ZNF140, CTPS2, HIPK3, UBR5, AK5,
IFT70B, ANKRD45, MAN1A2, MTX2, PLCB1, IVD, IER5, CNTFR, CORO1B, POC1A, PTBP2, HEXB, NOTCH2NLA, MAFK, PKIA, CYP46A1, MAT2A, PWWP2B, MAPKAPK5-AS1, EIF4G3, ALDOC, GK5, BHLHE41, CMPK2, HS6ST3,
KCNK1, ELOVL3, SHROOM2, RAB18, LOC400891, PRKD1, DBIL5P, VWA5B2, LOC100506343, RFX7, FBLN2, ZNF605, DLG4, CHD3, PIM3, OCRL, KCNT1, COPS8, LSM5, PDZD4, TRIM71, ATP5PF, UBXN2B, CCDC59, KMT2A,
LOC100506649, NRN1, PRR19, TRAF3, NOP53, CLCN4, LACC1, CYTH1, LOC643770, EN2, ZNF345, GPR37, SYCP2, PTGFRN, BAG2, SYPL1, COL5A2, RABL2B, PPP2R5A, MIR4754, ADIPOR1, IDH2, LRP12, DRC9, CXCR4,
CDNF, TMEM158, POMP, NRM, SPPL2A, WDR74, ADNP2, PILRB, CAMSAP1, ENDOG, AMMECR1L, STK3, DGKK, ZSWIM4, SLC16A6, FBXL8, ZNF781, SLCO4C1, STK35, MIR423, ZNHIT1, A1BG, IGFBP3, TMEM42, PCDH9,
TTC9, PDE9A, TSHZ2, MESP2, TYW5, PPFIA3, YWHAQ, MPPED2, RAB15, SRSF1, ENTPD8, LRIG2, TECPR1, LEMD2, NUB1, FBXL19, RAET1K, FBXO30, DNAH10, CATSPERZ, MDH1B, AVL9, CDC123, TGS1, ASS1,
PEAK1, ISY1, LOC375190, BMPR2, DDHD2, PMS1, LOC100287944, ISL1, CDON, RIMOC1, CYMP, DPH6, SETMAR, RAD21-AS1, CNEP1R1, SPATS2, SMURF2, ARHGAP40, MAP3K3, MAP3K5, CRTAP, ZNF84, RASL12, ZCCHC14, DUOXA2,
FAM47E, SH3BGRL, TOMM6, TAF4, ZNF33B, DAPK2, CCDC142, KLHL18, CXCL1, EFCAB7, MADD, ASXL3, H2AC20, LLGL1, LNP1, KMT5B, BCO1, CDK2AP1, DLX6, ERAP1, BCL2L1, HAND1, PDPR, METTL14, IRS1,
CORO7-PAM16, COL6A4P1, STPG2, TNIK, PBX4, ZXDB, COQ7, KCNJ12, PROSER2, MEIG1, DKK4, IMP4, ING5, HERPUD1, PLEKHA2, ST6GAL1, STAG3L4, LRAT, GPR68, SLF2, PLEKHO1, SP110, MED24, LRRTM1, TENT4B,
RABEP2, GNL3, TCEA1, PTCH1, CDCA2, NIPA1, KDM7A, EIF5A, EDF1, NFKB1, UBN2, RGS11, C5, TMEM74, SPTSSA, URGCP-MRPS24, CASK, GOLM2, JAZF1-AS1, MRPL4, HOTTIP, HES2, CARD8-AS1, CHRDL2, ADAM23,
GATD1, CD24, VPS9D1, CD164, OBSL1, ERBIN, DOK7, RPAP2, SASH1, WDR93, MOB2, MARCHF9, IGDCC3, MIR3936HG, AKAP13, RBMS1, CKS2, KLHL17, LOC440600, METTL8, SPHK1, CASP10, COA3, CTNS, RNF167,
ALPK2, ALCAM, MFSD1, MIR1469, TAF6, CABCOCO1, MATR3, MVB12B, RNF6, ZNF777, CPE, SNORA50C, CDC14B, ZKSCAN8, OCLN, SLC35E2B, SMIM7, ZNF613, PES1, P2RY6, ZNF414, ZNF717, GPR150, DIPK2A, RASGRF2,
ALS2, MYNN, ZAR1, SNRPD2, DIP2C, MBLAC1, ADGRA3, CCDC184, CENPO, SNHG4, SSH2, TRPC3, EPHB3, ERCC8, CORO1A, LHX1, CEP250, S100A16, IRX3, TPD52, KLF16, RIBC1, SNORD68, SLC6A4, FAM78B,
SERTAD4, POLE2, SCGN, TMA16, LAMC1, TAF3, MACF1, CLPSL2, SNORA84, DNAJC4, TMEM131, B3GNT7, HAX1, SLC12A5, ADRB1, FBXL15, FRMPD1, RESF1, NDUFAF2, CORO7, SLC7A7, STON1-GTF2A1L, FXR1, SCAMP2, EXO1,
RPS27L, UCN, GNG5, DIS3L, S100A6, MAPK13, LOC340544, TM4SF1, SHISAL2A, SH2B1, TSNAXIP1, TKT, RYBP, FAM86FP, ZMYND11, ARSG, GADL1, NACA, PPP1R3G, PRR29, RPP38, JTB, BACE2, VWA1, SRP54,
ZFPL1, MMGT1, FAM171A1, ZFAND1, PROS1, MYCBPAP, UBE3C, DNAH3, PPP3CC, CLSTN1, ARID2, FLT3LG, TMEM53, CCKBR, RPP25, LOC286059, TBCD, CERT1, UNK, DMAC2L, CDC50B, PITPNC1, ZNF773, CBY1, HSF2BP,
MAPRE2, KDM5A, TMEM201, SPATA33, TMEM186, ZNF473, KIAA0319L, LMAN2, C1orf122, MKI67, HSPA6, DPAGT1, MTHFS, CDK13, HOXA13, THAP8, GLYCTK, VTA1, BLOC1S6, KCTD21, GJC3, KNDC1, UPP1, ATPAF1, NICN1,
EXOSC8, ERAP2, PAGR1, GTF2H2C_2, IDI1, AP3B2, LOC100128071, CHSY3, ZNF263, SDC1, AAAS, COLGALT2, LOC728723, SNORD12C, P2RY2, TBC1D1, AHSA1, ASH1L, RIOK3, ARHGAP42, C6orf132, CCSAP, JOSD2, MRPL57, ZNF365,
GPX8, SERF2-C15ORF63, LOC220906, LAPTM4B, RAD21L1, CES1P1, RPS9, HNRNPUL2-BSCL2, TMEM138, PSD2, HS3ST3B1, FDXACB1, CDYL2, UQCC1, LOC170425, ISL2, TSSK3, MSL1, SNORA13, SLC30A3, FAM13A, SMC3, ZDHHC11, WBP1L, UBE2B,
SEC11A, SAMD14, MFGE8, HOXD8, GATA3, RAB19, MOGS, SNORA7A, DLG1, NMRAL1, MVB12A, ACRBP, LOC220729, DBX2, DPF2, YBX1, ARPC4-TTLL3, PLEKHM1P1, TJP2, SCCPDH, SUPT7L, EHHADH, VAT1L, GEN1, RNF146,
SNORD18A, KAT6A, APBB1, IAH1, NOPCHAP1, HAR1B, ISY1-RAB43, SNORA17B, SLC22A9, CAPS2, MIR3678, NFE2L3, EDN3, GRB14, SMAGP, SPOCK3, MELK, PSMA4, CNPY3, ZEB1, MAPK1, COPA, MKS1, NAP1L4, TAF5L,
MBNL3, TBC1D9B, CCDC144BP, ARHGAP20, VPS4A, OTX1, SNRPC, ZYG11A, AP5B1, BPTF, TIMM50, SUPT16H, CYP2J2, GALNT5, IKZF2, TMEM91, HDAC4, KLHL35, CENPM, SNTB1, TONSL, APOLD1, FANCG, YAP1, GALNT6,
RIMS1, NAT16, ABCD1, FLT1, RNF103-CHMP3, LOC389765, MTHFD2L, PBXIP1, ELP1, RTN1, BNC2, TINF2, CIMIP2C, GPN3, CRABP2, RARB, GNAS, RNF138P1, TLL1, FAM117B, GJA3, BROX, PMS2P5, XKR8, ICOSLG,
MIER2, C11orf96, UFC1, KAAG1, CYP27A1, SOWAHB, ZNF711, H6PD, PCDHGB5, SPACA5, CTC1, EED, CPEB2, GGH, LOC93622, DERL3, AMN, PFN4, QKI, FGF19, MAF, ITPA, MIR4492, EFNA4, C11orf91,
CHN1, NXN, PLCB4, RPP38-DT, ZNF385B, COQ10A, NELFA, ZFP90, P4HTM, ZMAT1, FAM20B, FSTL4, CDC25A, GGTA1P, CIART, MARVELD1, TVP23C-CDRT4, FOXQ1, H2BC15, ZMYND10, ITSN1, SNX11, ACSS1, PHKA1, NOL3,
BCL9L, HOMER1, CA12, NPAS2, DACT2, NCAPD2, BTBD2, PRPSAP1, CRY1, CYP4F22, LSM11, GAS2L3, BMP2, RUBCNL, COXFA4L3, WDR54, FBXL16, ZNF276, MATCAP2, HUNK, TBX2, KCTD16, CCDC24, LINC00574, SEMA5B,
LOC100133091, ZBTB26, LOC100506033, SIX4, LURAP1L, UAP1L1, TTC32, PHLDA3, PPP1R26, TRPS1, TRERF1, LOC100286793, LYRM2, PSMB5, LMX1B, SS18L1, DNAJA3, TTPAL, LOC653653, MIR212, LOC100630918, CXCL3, CCDC22, CBLL1, ABHD6,
CCDC85B, OVOL2, EPS8, PDE7A, FOXN2, LOC284798, ANXA3, NOTUM, TARBP1, LRP3, LINC00526, PASK, LENG8, TMEM68, GFRA2, RAC3, IGFBPL1, NKD2, ZNF583, WTAP, NOVA1, ADAT3, MYCBP2, ZNF446, YAE1,
DHRS4L1, MZT2B, MAP1S, NDP, KCTD11, LRFN4, MAP3K4, CHMP4A, BCAP29, ZNF76, CENPBD1P, DUSP15, ZGPAT, FBXW8, EFNB2, HTATSF1, NAGLU, MIR574, SLC12A2-DT, RNF144B, B9D1, ARHGEF26-AS1, FBXO25, PCDHGA10, DGCR8,
PLAAT5, RUNDC3B, ENKUR, RAB21, SEMA3C, CYS1, RASA1, KDM4A, MYO7A, TGOLN2, SSTR2, MGC16275, PPIL6, SRXN1, CREB3L1, MEMO1, CGREF1, CCDC61, FAHD2B, BRSK1, GTF2H2C, C17orf75, SLK, SUDS3, TMEM86A,
ERVK13-1, PAIP1, MRPL54, FBXO11, RHOC, LOC440173, DCLK2, TXLNA, HIP1, TOR1AIP1, DPY19L2P2, MGC2752, SLC71A2, FBXW11, TAF9, PTGER4, MIR1470, SLC25A14, DNAAF19, HOXC13, NMB, RUSC1-AS1, PTP4A1, LOC100129480, GTF2H1,
RNF121, PROSER3, AP5S1, CCDC28B, CDHR1, MIR4638, CCDC117, ZDHHC21, TBX6, NEUROG3, GABPB2, MMS19, NEMP2, BCL7A, FMNL2, INTS9, UBAC2, TNRC6B, KHDRBS1, PRDM16, FDX1, LOC100507588, MLST8, PTS, H2AC4,
CSAD, ZNF462, DPYSL2, LGR4, LTBP3, CCRL2, AIFM2, ACY3, ZNF2, MATCAP1, SLC2A13, KCNH6, MTNR1A, COL4A4, RIGI, CABP1, SMO, DCPS, RAVER2, JARID2, WWC2-AS2, DYNC1I1, ZNF22, ZNF107, ARRDC2,
CLPB, RNF40, NKX2-3, LOC100302401, INPP4B, KRT18, GDPD5, AGPAT5, LOC100128640, RALGAPB, CALM2, EML5, FLJ36777, GNMT, CERS5, MZT2A, PCGF1, SPTBN4, GPR137, AANAT, SEZ6L2, SERPINF1, GOLGA7B, AGPAT1, ICAM1,
B3GALT5-AS1, EWSR1, BYSL, GAS2, PGM5P2, FUNDC2, LOC729678, FADS6, GRHL2, E2F6, PGF, WDR70, MCTS1, HEXD, MIR3661, PLA2R1, SLC30A2, UGT8, TMOD2, FGFR4, RANBP9, SLC35A1, NFIA, GSTA4, CAST,
SH2D5, GYG1, ZNF704, OGFR, HHIPL1, CDK2AP2, ZFP64, CACYBP, LOC100129387, UBE2S, INPP5J, CLMP, MPHOSPH10, TTC21A, MED19, PYGO1, KIF9, ZNF844, NBPF1, MEIS3, BOK, ID3, ING1, NUDT8, PPP1R9B,
JDP2, EMILIN3, WWC2, LENG1, CHST6, PAXIP1, NPR1, AMOT, KLF2, APLN, TYW1, LOC100130880, ARMCX5-GPRASP2, SYNCRIP, WT1-AS, ANKRD11, ARSJ, GRIN3B, CERS2, NTRK2, DHFR2, DLGAP1-AS1, PHF21A, LOC100128398, TIMM13,
HERC1, H2AC16, EOGT, PPP4R1L, BBS5, RLN2, GTF3C6, PLAA, WDFY3, RAB13, LOC283856, LOC84989, FHIP1A, LOC100302640, MIR3124, CPT2, TMEM221, NFATC2, RC3H2, SPATA2, HGD, LOC100288974, LOC100134368, RUBCN, RAPGEF3,
MAP3K15, LOC641518, INPP4A, H2BC18, MIR638, MIR762, UBE2Q2, LOC400027, MDH1, LOC389791, EDIL3, H2BC26, SGPP2, GALNT2, RORB, BOC, PSMD6, KPNB1, KCTD14, UNC45A, TUBA1C, TRIM36, TOB1, TUBB6, COL5A1,
ZFHX4, STK11, POU3F2, GALNT16, HIPK1, CRY2, ITGB3BP, B4GALNT4, FAM151B, CERCAM, COX15, PTPMT1, CCDC97, ATG12, ELFN2, LOC440700, MIDEAS, NAA38, CPOX, H2AC14, SEC24B, DEF8, WNT3, CLCF1, ZMYM4,
AP1G1, CD200, GORASP2, FANCA, HSD17B7, LOC100506394, RNF5P1, CDK5R1, PSIP1, ROR2, LAP3, SLC10A5, STK11IP, TMEM216, LMNTD1, TIMM9, NPHP3-AS1, KIAA1586, SP9, ICA1L, TMEM123, ATP1B2, MIR4787, DPY30, LANCL2,
GARS1, ARHGEF11, CAMK4, YEATS4, NKAIN3, TMEM45A, PCBD2, APIP, SPMIP4, STUB1, CACNA1C, SNORD78, ARID5B, FASTKD2, FABP5P3, ACBD6, HTT-AS, TSGA10, LINC00954, ZNF286B, EPM2A, CAPN15, RUNX1T1, MIXL1, MIR21,
ARPC4, ZNF787, PSMB2, ELMOD1, LINC01465, SLC41A1, CAMK1D, ACOT7, MCOLN3, KLF3-AS1, POLR3GL, TPGS2, NSMAF, NPC1, FHOD3, NOS1AP, WDR45, ZNF440, GLUL, SNRPA, TMEM151B, FAM174B, TNRC6A, ALKBH6, PSD,
ERLN, LOC63930, ANKRD27, H2BC6, LRP11, ZC3H12C, NCKIPSD, DEPDC7, ALDH3A1, ZNRF2P2, BICD1, CASKIN1, PICK1, SLC25A33, MAP3K1, UBE2E1, PANK4, LOC100129250, NUP160, C1RL-AS1, ITGAV, PIGS, LOC338651, KLHL23, PEF1,
YEATS2, CCDC180, G6PD, NSMCE3, TUBGCP2, FHAD1, BCL10, PIANP, ASPNAT, BCL3, SHC4, MAST2, STX8, LOC440434, SMAD3, PIP5KL1, TAFAZZIN, RB1, MIR3665, MKRN3, IRF7, INSM1, MPV17L, BMP8A, IL17D,
RAB27B, ZHX1-C8orf76, MDK, HEPACAM2, LOC100288069, KIAA0586, NFU1, MAIP1, RBM12B, PLEKHG1, CTSO, LOC100505933, BATF3, FLII, RNF150, CENPT, BRD3, CTDSPL2, PACSIN1, SNORA16A, AP1S3, MARCHF8, TTLL11, ZNRF2P1, SFT2D1,
FBXW7, FYTTD1, LOC728084, MIR203A, ZNF688, PRDM10-DT, MPHOSPH8, WWC3, RTL8B, PARVA, LOC646903, SFI1, RASA2, LMNB1, SNORA14B, PLOD2, CACNA2D1, CALD1, EFHD1, S100A10, OTUD1, RGS17, LINC00475, TMEM17, C3orf80,
CCDC63, CXXC1, ASXL1, AFG3L1P, TAF15, RPL27A, CCDC102B, PRPF31, LOC404266, HOXB4, TMEM51-AS1, FARS2, RAB3C, EIF1AX, PLOD3, CRIP2, NKX2-1, FJX1, SIMC1, DGKD, RASL10B, BTAF1, CHORDC1, ADARB2-AS1, STX10,
C2CD5, ARHGAP11B, CECR3, SIM2, SSBP1, TADA3, LOC201617, PSMD14, KDM5B, HEXA, FZD7, MTMR2, TRIM28, CIMIP5, RCAN3AS, SUZ12, NIPSNAP1, MIR3656, TGFBR1, FIBCD1, PIP5K1B, KRIT1, SNORD46, LOC285074, SMIM10L2B,
ELOVL4, LOC646851, TTLL9, LOC387646, PUS7, NIPAL2, HYDIN, WHAMMP2, GORASP1, COL4A3, DYRK3, FZD2, HTRA2, CBS, CTNND2, ZCCHC12, PNPLA4, POLR2M, PAICS, DCLRE1A, KLF13, MAP7D2, HS3ST1, FAM222A, CEP63,
LOC100130950, HOXD11, CHRNA5, YIPF6, AK4, BRWD1, ERC2, CMTM7, LINC01558, CTDSP1, TRAF5, LIX1L, KIF9-AS1, ITGA3, VASN, SDHAP1, SNORA80B, RALY, RPS10, SWSAP1, ANG, PGGHG, NDUFA11, BCL2L12, ZNF629,
SP1, RNASEH2B, GPR107, MN1, IL15, GIN1, TP53I3, IFT25, ACSF3, WASH2P, SLC71A3P, EIF3F, MCM7, FBRSL1, LGALSL, P3H4, SLC18B1, LINGO1, CHST3, SMAD5-AS1, LOC100286938, ABCE1, ZMYND12, KCND2, ARMCX5,
REX1BD, DIS3, MIR4323, MT1F, PCBD1, FBXL13, P2RY1, MKLN1, CDC20B, HOXA6, MLF2, LTBP2, KIF13B, SLC8A3, MRPS12, VWA3B, LOC100499484, DTX3, WNT10B, TVP23C, YY1AP1, LIG3, MIR4707, PPIL1, TVP23B,
TUBB4A, EPC2, ATRN, HSD17B7P2, TMEM8B, CBX5, DYNC2I2, C1R, ONECUT1, TBC1D8, LOC100134713, MIR1292, ACIN1, SNORD55, ZFYVE28, CCDC157, BLMH, LYSMD2, CNOT9, UCN3, LNPEP, BEX4, CCT5, ZNF782, STC2,
ENO1, PLSCR4, RPRD1B, ZNF544, ALKBH7, KIF3A, LEO1, LOC100133315, SLC39A9, SPAG4, SEC23B, ARIH2OS, SHTN1, APH1A, LOC442421, SNORD61, LINC-PINT, COLCA1, JAKMIP2, SFRP4, SCUBE3, LOC100507050, LOC645513, ZBTB48, AVEN,
SLC6A6, RWDD2B, SAYSD1, PHKA2, CAPRIN2, ANOS1, FTSJ3, CEP41, CTDNEP1, FLJ35024, DNAH7, MAP3K6, GCLM, GARIN5A, SEMA4B, MB21D2, SLC2A4, ATOH1, SLC1A3, EIF4E1B, SAXO2, MXI1, PKIG, HRK, PCYOX1,
MC1R, NELFCD, MIR3651, CHRD, LOC439994, NOVA2, ZNF133, TERF1, VCAN, MYB, UBLCP1, ARHGEF26, NAP1L2, CAGE1, PRKAR1B, FAM174A, PTPRD, VGLL3, DUT, REL-DT, TTC23L, SLC25A45, KHNYN, LOC100506686, RAB42,
GFPT2, KCTD20, DOCK3, ZNF202, MPP2, TNFRSF11B, ATG3, SOX5, BRF1, CCDC90B, RPS10-NUDT3, PLEKHG6, SNORA78, CRAMP1, HOXA4, CCDC50, DRC8, LOC100288432, METTL24, CXADR, SLC24A3, MRC2, RALGAPA1, PIGX, AKIRIN2-AS1,
DISP3, SAC3D1, PPP1R9A, PGBD2, ESPL1, PLXNC1, LOC100507217, LOC100505854, ST3GAL2, HDHD3, VTI1B, MAP3K21, PIGU, MIR4646, LOC728819, MEGF9, PSCA, HIVEP1, MIR210, FAM76B, FLT3, PCSK6, C1orf220, SMARCA2, LOC647323,
DNMT3B, C1orf53, PPP2R3C, RSPH3, KDM6A, ST3GAL6, ARHGEF17, CRACR2B, FAM78A, BAIAP2, ECT2L, TUBB2A, LINC00240, PRDM10, HIP1R, ZDBF2, INTS15, ATP10D, FRMD3, PRECSIT, RAB33B, NUAK2, ZBTB20, MON1A, DKK1,
SP3, KCNAB2, SNRPD3, DLAT, PANK2, OCEL1, HBA1, LYRM4, EFCAB10, MIR194-1, PARP11, SEC22C, THAP7-AS1, RAB40C, VAMP4, DORIP1, SSR4, FAM169A, IGF2BP3, MMP28, LOC100130275, PNPLA7, COQ6, SLC4A1AP, KPNA3,
WASHC2EP, SMIM26, SNX25, SLC71A1, HLA-L, TMEM253, SVIL, NSUN5P1, EFNA5, TLK2, FAM219B, LOC100507462, ZNF16, ADO, PIP4K2B, NONO, TLX1, STKLD1, TFAP2E, LOC100268168, VDAC1, KIAA1755, DNAJC28, CASP9, SDK1,
MBD6, HOXC10, TSC22D3, KCNA7, LYPD6B, TMEM170A, ABHD1, LOC100128292, SPATA6L, ALKAL1, LRBA, BIRC2, DNAI1, PPP1R13L, SNORD60, SEMA6A, MAP2K7, AAK1, ACP2, SRSF8, MIR17HG, HTRA1, LOC100130581, CPSF3, RFC4,
SWAP70, IRF8, COL18A1, TMEM185B, CNNM2, TMEM63A, ZFP69, NECTIN3, LINC00265, RABL3, LOC643037, PLSCR3, ITPRIPL1, CHSY1, TOR1B, PC, MAP7, PRNP, GSTO2, BEAN1, SBSPON, ELF4, PLPP4, MAPK6, MAFB,
NPDC1, KANK3, HOXA9, MYOF, LRRC8C-DT, TASOR, ASCL1, DYRK1A, TTBK2, PITX1, MOB4, TRAF3IP2, HECTD1, JADE2, PRUNE2, NTPCR, DDX1, EML1, FRMD5, ADGRG1, EGR4, NAA16, ADAMTS17, KIAA0513, CFAP77,
CBX3, SLC9D1, NUDT15, ALDH16A1, IFTAP, RAD51AP2, TP53INP1, HSPA1L, MRPS28, SELENOH, ZNF837, INAVA, SSUH2, MOGAT1, SYN2, TMCC3, LAPTM4A, FAM185A, NOL4L, ILDR2, BMS1, MRI1, NUDT19, MTARC2, MIR933,
LOC100128977, ADAP2, KBTBD3, PPP1R12A, ZBTB44, RPL15, DELE1, RPRD1A, RHCG, SPATA24, TESMIN, CAPN1, ACTL10, ZFAND3, MIS18BP1, GPR162, RAB12, SACS, FKBP14, CENPS-CORT, GTF3C4, PON3, LOC728323, GPATCH1, PTGES2,
H3C13, PAH, TRAPPC4, SGCB, ABCG4, BABAM2, POLG, LOC100499177, TIMM17B, CLN5, CALHM2, DNAJC7, WHAMM, ARL6, LOC728743, PPT1, PHIP, DHX30, DTX4, MFSD6, FUT2BP, CEMIP, ZNF749, LDB1, IRS2,
PIGV, HERC5, KIF14, PTPN11, KCNK6, GPN1, SERPINH1, DCAF15, MYRIP, ZNF628, APBB3, CNTNAP1, NRP2, TSPO, MIR4683, RPGR, CNN2, PPFIBP2, TOB2P1, UBR3, NFE2L2, ZNF506, CCDC122, ENO4, MIR193A,
SLC37A2, CLDN23, DEUP1, FEM1B, TOE1, BID, PRRG2, HMGA2, ADAMTSL4, HEXIM1, LINC01138, FANCE, PIEZO1, ZNF431, ICA1, INTS13, UBN1, GLT8D1, ZDHHC14, ZNF771, SHISA4, CLHC1, CACNB4, TOMM70, RPL23AP82,
YME1L1, SLC2A1, PYGO2

Set: H3K4me3 Caco-2 hg19
